DIAZEPAM
Homo sapiens, DGIdb

Targets (27):
- GABRE (gamma-aminobutyric acid type A receptor subunit epsilon): positive modulator; ChEMBL, TEND, TdgClinicalTrial
- GABRA2 (gamma-aminobutyric acid type A receptor subunit alpha2): modulator, positive modulator; ChEMBL, GuideToPharmacology, TEND, TdgClinicalTrial
- GABRA4 (gamma-aminobutyric acid type A receptor subunit alpha4): positive modulator; ChEMBL
- AR (androgen receptor): DTC
- GABRB2 (gamma-aminobutyric acid type A receptor subunit beta2): positive modulator; ChEMBL, TEND, TdgClinicalTrial
- CYP2C19 (cytochrome P450 family 2 subfamily C member 19): FDA
- GABRG1 (gamma-aminobutyric acid type A receptor subunit gamma1): positive modulator; ChEMBL, TEND, TdgClinicalTrial
- GABRD (gamma-aminobutyric acid type A receptor subunit delta): positive modulator; ChEMBL, TEND, TdgClinicalTrial
- G6PD (glucose-6-phosphate dehydrogenase): NCI
- SLC2A1 (solute carrier family 2 member 1): NCI
- GABRA6 (gamma-aminobutyric acid type A receptor subunit alpha6): positive modulator; ChEMBL
- GABRB3 (gamma-aminobutyric acid type A receptor subunit beta3): positive modulator; ChEMBL, TEND, TdgClinicalTrial
- GABRR2 (gamma-aminobutyric acid type A receptor subunit rho2): TEND, TdgClinicalTrial
- GABRR3 (gamma-aminobutyric acid type A receptor subunit rho3): TEND, TdgClinicalTrial
- GABRA1 (gamma-aminobutyric acid type A receptor subunit alpha1): modulator, positive modulator; ChEMBL, GuideToPharmacology, TEND, TdgClinicalTrial
- CYP3A4 (cytochrome P450 family 3 subfamily A member 4): PharmGKB
- GABRA5 (gamma-aminobutyric acid type A receptor subunit alpha5): positive modulator; ChEMBL, TEND, TdgClinicalTrial
- GABRP (gamma-aminobutyric acid type A receptor subunit pi): positive modulator; ChEMBL, TEND, TdgClinicalTrial
- GABRA3 (gamma-aminobutyric acid type A receptor subunit alpha3): modulator, positive modulator; ChEMBL, GuideToPharmacology, TEND, TdgClinicalTrial
- GABRG2 (gamma-aminobutyric acid type A receptor subunit gamma2): positive modulator; ChEMBL, TEND, TdgClinicalTrial
- ALB (albumin): DTC
- TSPO (translocator protein): TEND, TTD
- GABRB1 (gamma-aminobutyric acid type A receptor subunit beta1): positive modulator; ChEMBL, TEND, TdgClinicalTrial
- GABRR1 (gamma-aminobutyric acid type A receptor subunit rho1): TEND, TdgClinicalTrial
- CCKBR (cholecystokinin B receptor): NCI
- GABRG3 (gamma-aminobutyric acid type A receptor subunit gamma3): positive modulator; ChEMBL, TEND, TdgClinicalTrial
- GABRQ (gamma-aminobutyric acid type A receptor subunit theta): positive modulator; ChEMBL, TEND, TdgClinicalTrial
